microRNA set: positive regulation of endothelial cell chemotaxis by VEGF-activated vascular endothelial growth factor receptor signaling pathway (GO:0038033)
Species: Rattus norvegicus
Database: miEAA, GO Annotations indirect mature

microRNAs (4):
rno-miR-150-5p, rno-miR-203a-3p, rno-miR-29a-3p, rno-miR-29b-3p
